Organism: Homo sapiens
Source: Enrichr library PFOCR Pathways 2023
Set type: genes read from a pathway figure of a published paper
Resource: https://pfocr.wikipathways.org/

Genes (11):
- HSF1 (heat shock transcription factor 1)
- MMP1 (matrix metallopeptidase 1)
- NFAT5 (nuclear factor of activated T cells 5)
- FAS (Fas cell surface death receptor)
- CASP3 (caspase 3)
- TLR4 (toll like receptor 4)
- MMP1A
- GATA4 (GATA binding protein 4)
- BRCA2 (BRCA2 DNA repair associated)
- TLR2 (toll like receptor 2)
- MTOR (mechanistic target of rapamycin kinase)

Gene set: PMC7000168 F1
Study: PMC7000168
